# EGF-like, laminin

Organism: Homo sapiens
Source: Harmonizome dataset InterPro Predicted Protein Domain Annotations
Set type: protein domain
Association: protein-protein domain associations by sequence similarity to domain signatures
Measurement: association by computational motif search

Genes (38):
- LAMC3 (laminin subunit gamma 3)
- NTN4 (netrin 4)
- CELSR1 (cadherin EGF LAG seven-pass G-type receptor 1)
- LAMA3 (laminin subunit alpha 3)
- LAMC1 (laminin subunit gamma 1)
- MEGF10 (multiple EGF like domains 10)
- LAMB2 (laminin subunit beta 2)
- LAMB3 (laminin subunit beta 3)
- NTNG1 (netrin G1)
- LAMA2 (laminin subunit alpha 2)
- NTN5 (netrin 5)
- NTN3 (netrin 3)
- HSPG2 (heparan sulfate proteoglycan 2)
- LAMB1 (laminin subunit beta 1)
- AGRN (agrin)
- NTNG2 (netrin G2)
- ATRNL1 (attractin like 1)
- CRELD1 (CRELD disulfide isomerase 1)
- ATRN (attractin)
- MEGF6 (multiple EGF like domains 6)
- SCARF2 (scavenger receptor class F member 2)
- MEGF8 (multiple EGF like domains 8)
- LAMA5 (laminin subunit alpha 5)
- STAB1 (stabilin 1)
- CRELD2 (CRELD disulfide isomerase 2)
- MEGF9 (multiple EGF like domains 9)
- NTN1 (netrin 1)
- CELSR2 (cadherin EGF LAG seven-pass G-type receptor 2)
- MEGF11 (multiple EGF like domains 11)
- LAMC2 (laminin subunit gamma 2)
- CELSR3 (cadherin EGF LAG seven-pass G-type receptor 3)
- LAMB4 (laminin subunit beta 4)
- STAB2 (stabilin 2)
- SCARF1 (scavenger receptor class F member 1)
- PEAR1 (platelet endothelial aggregation receptor 1)
- USH2A (usherin)
- LAMA4 (laminin subunit alpha 4)
- LAMA1 (laminin subunit alpha 1)

Link: https://www.ebi.ac.uk/interpro/entry/IPR002049
